Organism: Homo sapiens
Source: miEAA, miRPathDB Reactome mature

microRNAs (70):
hsa-let-7a-3p hsa-let-7b-5p hsa-let-7e-5p hsa-miR-1-5p hsa-miR-100-5p hsa-miR-125b-5p hsa-miR-130a-3p hsa-miR-130b-3p hsa-miR-135a-5p hsa-miR-138-5p hsa-miR-145-3p hsa-miR-145-5p hsa-miR-15a-5p hsa-miR-15b-5p hsa-miR-16-1-3p hsa-miR-16-5p hsa-miR-184 hsa-miR-185-5p hsa-miR-192-5p hsa-miR-193a-3p hsa-miR-193b-3p hsa-miR-195-5p hsa-miR-203a-5p hsa-miR-205-5p hsa-miR-206
hsa-miR-208a-3p hsa-miR-208b-3p hsa-miR-20a-5p hsa-miR-212-3p hsa-miR-215-5p hsa-miR-22-3p hsa-miR-221-3p hsa-miR-222-3p hsa-miR-24-3p hsa-miR-26a-5p hsa-miR-29a-3p hsa-miR-30c-5p hsa-miR-3138 hsa-miR-324-5p hsa-miR-331-3p hsa-miR-34a-5p hsa-miR-34b-5p hsa-miR-34c-5p hsa-miR-365a-3p hsa-miR-378a-3p hsa-miR-423-3p hsa-miR-423-5p hsa-miR-425-5p hsa-miR-4295 hsa-miR-449a
hsa-miR-449b-5p hsa-miR-451a hsa-miR-4524a-5p hsa-miR-4524b-5p hsa-miR-4649-5p hsa-miR-497-5p hsa-miR-5003-5p hsa-miR-503-5p hsa-miR-5092 hsa-miR-5197-5p hsa-miR-615-3p hsa-miR-646 hsa-miR-651-3p hsa-miR-6729-5p hsa-miR-6802-5p hsa-miR-708-5p hsa-miR-92a-3p hsa-miR-95-3p hsa-miR-98-5p hsa-miR-99a-5p

microRNA set: Mitotic G1-G1/S phases
